GOBP_BILE_ACID_SIGNALING_PATHWAY
Mus musculus, MSigDB 2026.2.Mm, GO biological process

bile acid signaling pathway

Exact source: GO:0038183

Members (17):
Arv1 Gnas Gpbar1 Mrgpra1 Mrgpra2a Mrgpra2b Mrgpra3 Mrgpra4 Mrgpra6 Mrgpra9 Mrgprb4 Mrgprb8 Mrgpre Mrgprx1 Mrgprx2 Nr1h4 Vdr
